Bcl11b (B cell leukemia/lymphoma 11B) (part 3 of 4)
Mus musculus, TFLink, small- and large-scale evidence

Targets, continued:
Mink1, Minpp1, Mios, Mipep, Mipol1, Mis12, Mis18a, Mis18bp1, Misfa, Misp3, Mitd1, Mitf, Mix23, Mixl1, Mki67, Mkks, Mkln1, Mknk1, Mknk2, Mkrn1, Mkrn2, Mks1, Mlec, Mlf1, Mlf2,
Mlh1, Mlh3, Mlkl, Mllt1, Mllt10, Mllt11, Mllt3, Mllt6, Mlph, Mlst8, Mlx, Mlxip, Mlxipl, Mlycd, Mmaa, Mmab, Mmachc, Mmadhc, Mmd, Mme, Mmgt1, Mmgt2, Mmp11, Mmp14, Mmp15,
Mmp16, Mmp17, Mmp2, Mmp23, Mmp24, Mmp28, Mmp9, Mmrn1, Mms19, Mms22l, Mmut, Mn1, Mnat1, Mnd1, Mndal, Mnmip1, Mns1, Mnt, Moap1, Mob1a, Mob1b, Mob2, Mob3a, Mob3b, Mob3c,
Mob4, Mocos, Mocs1, Mocs2, Mocs3, Mogat1, Mogat2, Mogs, Mok, Mon1a, Mon1b, Mon2, Morc1, Morc2a, Morc3, Morc4, Morf4l1, Morf4l2, Morn1, Morn2, Morn3, Morn4, Morn5, Mosmo, Mospd1,
Mospd2, Mospd3, Mov10, Mov10l1, Moxd1, Moxd2, Mpc1, Mpc2, Mpdu1, Mpg, Mphosph10, Mphosph6, Mphosph8, Mphosph9, Mpi, Mplkip, Mpnd, Mpo, Mpp1, Mpp2, Mpp3, Mpp4, Mpp7, Mppe1, Mpped1,
Mpped2, Mprip, Mpst, Mpv17, Mpv17l, Mpv17l2, Mpz, Mpzl1, Mpzl2, Mpzl3, Mr1, Mrc1, Mrc2, Mre11a, Mreg, Mrfap1, Mrgbp, Mrgpra6, Mrgpra9, Mrgprb3, Mrgpre, Mrgprf, Mri1, Mrm1, Mrm2,
Mrm3, Mrnip, Mro, Mroh1, Mroh2a, Mroh5, Mroh7, Mroh8, Mrpl1, Mrpl10, Mrpl11, Mrpl12, Mrpl13, Mrpl14, Mrpl15, Mrpl16, Mrpl17, Mrpl18, Mrpl19, Mrpl2, Mrpl20, Mrpl21, Mrpl22, Mrpl23, Mrpl24,
Mrpl27, Mrpl28, Mrpl3, Mrpl30, Mrpl32, Mrpl33, Mrpl34, Mrpl35, Mrpl36, Mrpl37, Mrpl38, Mrpl39, Mrpl40, Mrpl41, Mrpl42, Mrpl43, Mrpl44, Mrpl45, Mrpl46, Mrpl47, Mrpl48, Mrpl49, Mrpl50, Mrpl51, Mrpl52,
Mrpl53, Mrpl54, Mrpl55, Mrpl57, Mrpl58, Mrpl9, Mrps10, Mrps11, Mrps12, Mrps14, Mrps15, Mrps16, Mrps17, Mrps18a, Mrps18b, Mrps18c, Mrps2, Mrps21, Mrps22, Mrps23, Mrps24, Mrps25, Mrps26, Mrps27, Mrps28,
Mrps30, Mrps31, Mrps33, Mrps34, Mrps35, Mrps5, Mrps6, Mrps7, Mrps9, Mrrf, Mrs2, Mrtfa, Mrtfb, Mrto4, Ms4a13, Ms4a15, Ms4a19, Ms4a20, Ms4a4b, Ms4a4c, Ms4a4d, Ms4a6b, Ms4a7, Msantd1, Msantd2,
Msantd3, Msh2, Msh3, Msh4, Msh5, Msh6, Msi2, Msl1, Msl2, Msl3, Msl3l2, Msmo1, Msmp, Msn, Msrb1, Msrb2, Msrb3, Mss51, Mst1, Mst1r, Mstn, Msto1, Mt-Cyb, Mt3, Mta1,
Mta2, Mta3, Mtap, Mtarc2, Mtbp, Mtch1, Mtch2, Mtcl1, Mtcl2, Mtco2, Mtcp1, Mtdh, Mterf1a, Mterf1b, Mterf2, Mterf3, Mterf4, Mtf1, Mtf2, Mtfmt, Mtfp1, Mtfr1, Mtfr1l, Mtfr2, Mtg1,
Mtg2, Mthfd1, Mthfd1l, Mthfd2, Mthfd2l, Mthfr, Mthfs, Mthfsd, Mthfsl, Mtif2, Mtif3, Mtln, Mtm1, Mtmr1, Mtmr10, Mtmr11, Mtmr12, Mtmr14, Mtmr2, Mtmr3, Mtmr4, Mtmr6, Mtmr7, Mtmr9, Mtnap1,
Mtnd1, Mtnd2, Mtnd3, Mtnd4, Mtnd4l, Mtnd5, Mtnd6, Mtnr1a, Mto1, Mtor, Mtpap, Mtpn, Mtr, Mtres1, Mtrex, Mtrf1, Mtrf1l, Mtrr, Mtss1, Mtss2, Mttp, Mturn, Mtus1, Mtus2, Mtx1,
Mtx2, Mtx3, Muc1, Muc2, Muc3a, Muc4, Muc5b, Muc6, Mul1, Mus81, Mutyh, Mvb12a, Mvb12b, Mvd, Mvk, Mvp, Mx1, Mx2, Mxd1, Mxd3, Mxd4, Mxi1, Mxra7, Mxra8, Myadm,
Myadml2, Myb, Mybbp1a, Mybl2, Mybpc1, Myc, Mycbp, Mycbp2, Mycbpap, Mycl, Mycn, Myd88, Mydgf, Myef2, Myf5, Myg1, Myh10, Myh11, Myh15, Myh2, Myh7, Myh8, Myh9, Myl1, Myl10,
Myl12a, Myl12b, Myl2, Myl4, Myl6, Myl6b, Mylip, Mylk3, Mylpf, Mymk, Mynn, Myo10, Myo15b, Myo18a, Myo19, Myo1b, Myo1c, Myo1d, Myo1e, Myo1f, Myo1g, Myo1h, Myo3a, Myo3b, Myo5a,
Myo5b, Myo5c, Myo6, Myo7a, Myo7b, Myo9a, Myo9b, Myocd, Myof, Myom1, Myom3, Myorg, Myoz1, Myoz3, Mypn, Mypop, Myrf, Mysm1, Myt1, Myzap, Mzb1, Mzf1, Mzt1, Mzt2, N4bp1,
N4bp2, N4bp2l1, N4bp2l2, N4bp3, Naa10, Naa11, Naa12, Naa15, Naa16, Naa20, Naa25, Naa30, Naa35, Naa38, Naa40, Naa50, Naa60, Naaa, Naalad2, Nab1, Nab2, Nabp1, Nabp2, Nacc1, Nacc2,
Nadk, Nadk2, Nadsyn1, Nae1, Naf1, Naga, Nagk, Naglu, Nagpa, Naip2, Naip5, Naip6, Nampt, Nanog, Nanos1, Nanos3, Nanp, Nans, Nap1l1, Nap1l3, Nap1l4, Napa, Napb, Napepld, Napg,
Naprt, Narf, Nars1, Nars2, Nasp, Nat10, Nat14, Nat2, Nat8f1, Nat8f3, Nat8f4, Nat8f5, Nat8l, Nat9, Natd1, Nav1, Nav2, Nav3, Naxd, Naxe, Nbas, Nbdy, Nbea, Nbeal1, Nbeal2,
Nbn, Nbr1, Ncald, Ncam1, Ncam2, Ncan, Ncapd2, Ncapg, Ncapg2, Ncaph, Ncaph2, Ncbp1, Ncbp2, Ncbp2as2, Ncbp3, Nccrp1, Ncdn, Nceh1, Ncf1, Ncf2, Ncf4, Nck1, Nck2, Nckap1, Nckap1l,
Nckap5, Nckap5l, Nckipsd, Ncln, Ncmap, Ncoa1, Ncoa2, Ncoa4, Ncoa5, Ncoa6, Ncoa7, Ncor2, Ncs1, Ncstn, Ndc1, Ndc80, Nde1, Ndel1, Ndfip1, Ndfip2, Ndn, Ndnf, Ndor1, Ndrg1, Ndrg2,
Ndrg3, Ndrg4, Ndst3, Ndufa1, Ndufa10, Ndufa11, Ndufa12, Ndufa13, Ndufa2, Ndufa3, Ndufa5, Ndufa6, Ndufa7, Ndufa8, Ndufa9, Ndufab1, Ndufaf1, Ndufaf2, Ndufaf3, Ndufaf4, Ndufaf5, Ndufaf6, Ndufaf7, Ndufaf8, Ndufb10,
Ndufb11, Ndufb2, Ndufb3, Ndufb4, Ndufb5, Ndufb6, Ndufb7, Ndufb8, Ndufb9, Ndufc1, Ndufc2, Ndufs1, Ndufs2, Ndufs3, Ndufs4, Ndufs5, Ndufs6, Ndufs7, Ndufs8, Ndufv1, Ndufv2, Ndufv3, Neb, Nebl, Necab1,
Necab2, Necab3, Necap1, Necap2, Nectin1, Nectin2, Nectin3, Nectin4, Nedd1, Nedd4, Nedd4l, Nedd8, Nedd9, Neil1, Neil2, Neil3, Nek1, Nek11, Nek2, Nek3, Nek4, Nek5, Nek6, Nek7, Nek8,
Nek9, Nelfa, Nelfb, Nelfcd, Nelfe, Nell2, Nemf, Nemp1, Nemp2, Nes, Net1, Neu1, Neu2, Neu3, Neurl1a, Neurl1b, Neurl2, Neurl3, Neurl4, Neurod1, Neurod4, Nexmif, Nexn, Nf1, Nf2,
Nfam1, Nfasc, Nfat5, Nfatc2, Nfatc2ip, Nfatc3, Nfe2l1, Nfe2l2, Nfe2l3, Nfia, Nfic, Nfil3, Nfix, Nfkb1, Nfkb2, Nfkbia, Nfkbib, Nfkbid, Nfkbie, Nfkbil1, Nfkbiz, Nfrkb, Nfs1, Nfu1, Nfx1,
Nfxl1, Nfya, Nfyb, Nfyc, Ngdn, Ngef, Ngly1, Ngp, Ngrn, Nherf1, Nherf2, Nhlrc1, Nhlrc2, Nhlrc3, Nhp2, Nhsl1, Niban1, Niban2, Niban3, Nicn1, Nicol1, Nid2, Nif3l1, Nifk, Nim1k,
Nin, Ninj1, Ninj2, Ninl, Nip7, Nipa2, Nipal1, Nipal2, Nipal3, Nipal4, Nipbl, Nipsnap1, Nipsnap2, Nipsnap3a, Nipsnap3b, Nisch, Nit1, Nit2, Nkap, Nkapd1, Nkapl, Nkd1, Nkd2, Nkg7, Nkiras1,
Nkiras2, Nkrf, Nktr, Nkx1-2, Nkx2-1, Nkx2-2, Nkx2-3, Nkx2-4, Nkx6-2, Nle1, Nlgn2, Nlk, Nln, Nlrc3, Nlrc4, Nlrp1a, Nlrp1b, Nlrp3, Nlrp4c, Nlrx1, Nmb, Nmbr, Nmd3, Nme1, Nme2,
Nme3, Nme4, Nme5, Nme6, Nme7, Nme9, Nmi, Nmnat1, Nmnat3, Nmral1, Nmrk1, Nmt1, Nmt2, Nmu, Nmur2, Nnmt, Nnt, Noa1, Noazfp, Nob1, Noc2l, Noc3l, Noc4l, Noct, Nod1,
Nod2, Nog, Nol10, Nol11, Nol12, Nol3, Nol4l, Nol6, Nol7, Nol8, Nol9, Nolc1, Nom1, Nomo1, Nono, Nop10, Nop14, Nop16, Nop2, Nop53, Nop56, Nop58, Nop9, Nopchap1, Nos1ap,
Nos2, Nosip, Nostrin, Notch1, Notch3, Notch4, Noto, Notum, Nova2, Nox1, Nox4, Noxo1, Noxred1, Npas2, Npas4, Npat, Npc1, Npc2, Npcd, Npdc1, Npepl1, Npepps, Npff, Npffr2, Nphp1,
Nphp3, Nphp4, Nphs2, Npl, Nploc4, Npm1, Npm3, Npnt, Nppc, Npr1, Npr2, Nprl2, Nprl3, Npsr1, Nptn, Nptxr, Npw, Nqo1, Nqo2, Nr1d1, Nr1d2, Nr1h2, Nr1h3, Nr2c1, Nr2c2,
Nr2c2ap, Nr2e1, Nr2e3, Nr2f6, Nr3c2, Nr4a1, Nr4a2, Nr4a3, Nr5a2, Nr6a1, Nrap, Nrarp, Nras, Nrbf2, Nrbp1, Nrdc, Nrde2, Nrep, Nrf1, Nrg2, Nrg4, Nrgn, Nrip1, Nrip3, Nrk,
Nrm, Nrn1, Nrn1l, Nrp1, Nrp2, Nrros, Nrsn1, Nrtn, Nrxn1, Nrxn2, Nrxn3, Nsa2, Nsd1, Nsd2, Nsd3, Nsdhl, Nsf, Nsfl1c, Nsg1, Nsg2, Nsl1, Nsmaf, Nsmce1, Nsmce2, Nsmce3,
Nsmce4a, Nsmf, Nsrp1, Nsun2, Nsun3, Nsun4, Nsun5, Nsun6, Nsun7, Nt5c, Nt5c1a, Nt5c2, Nt5c3, Nt5c3b, Nt5dc1, Nt5dc3, Nt5e, Nt5el, Nt5m, Ntan1, Ntaq1, Ntf5, Nthl1, Ntm, Ntmt1,
Ntmt2, Ntn1, Ntn3, Ntn4, Ntn5, Ntng1, Ntng2, Ntpcr, Ntrk1, Ntrk3, Nts, Nuak1, Nuak2, Nub1, Nubp1, Nubp2, Nubpl, Nucb1, Nucb2, Nucks1, Nucleolin, Nudc, Nudcd1, Nudcd2, Nudt1,
Nudt12, Nudt13, Nudt14, Nudt16, Nudt16l1, Nudt17, Nudt18, Nudt19, Nudt2, Nudt21, Nudt22, Nudt3, Nudt4, Nudt5, Nudt6, Nudt7, Nudt8, Nudt9, Nuf2, Nufip1, Nufip2, Nuggc, Numa1, Numb, Numbl,
Nup107, Nup133, Nup153, Nup155, Nup188, Nup205, Nup210, Nup210l, Nup214, Nup35, Nup37, Nup42, Nup43, Nup50, Nup54, Nup58, Nup62cl, Nup85, Nup88, Nup93, Nupr2, Nus1, Nusap1, Nutf2, Nvl,
Nwd1, Nxf1, Nxf2, Nxn, Nxnl2, Nxpe3, Nxph3, Nxt1, Nxt2, Nyap1, Nynrin, Oacyl, Oaf, Oard1, Oas1b, Oas1c, Oas3, Oasl1, Oasl2, Oat, Oaz1, Oaz2, Obi1, Obsl1, Oc90,
Oca2, Ocel1, Ociad1, Ociad2, Ocln, Ocm, Ocrl, Ocstamp, Odad1, Odad3, Odad4, Odaph, Odc1, Odf2, Odf2l, Odr4, Ofcc1, Ofd1, Oga, Ogdh, Ogdhl, Ogfod1, Ogfod2, Ogfod3, Ogfr,
Ogfrl1, Ogg1, Ogt, Oip5, Oit3, Ola1, Olfm1, Olfm3, Olfm4, Olfml2a, Olfml2b, Olfml3, Olig3, Oma1, Omt2a, Onecut3, Oosp1, Oosp3, Opa1, Opa3, Opalin, Ophn1, Opn1sw, Opn3, Oprd1,
Oprl1, Oprm1, Optc, Optn, Or10aa1, Or10ak8, Or10c1, Or10g1, Or11m3, Or12j3, Or13a18, Or13a19, Or13e8, Or13j1, Or13p10, Or1ab2, Or1ad8, Or1f12, Or1p1c, Or2ag19, Or2c1, Or2j6, Or2t43, Or2t44, Or2v2,
Or2y11, Or4b1b, Or4c127, Or4d1, Or4p23, Or51b4, Or51i2, Or52b4i, Or52d1, Or52h2, Or52z13, Or56a5, Or5af1, Or6b13, Or6b3, Or6c2b, Or6d12, Or6d13, Or8g26, Or8w1, Or9k2, Orai1, Orai2, Orai3, Orc1,
Orc2, Orc3, Orc4, Orc5, Orc6, Orm1, Orm3, Ormdl1, Ormdl2, Ormdl3, Os9, Osbp, Osbp2, Osbpl10, Osbpl11, Osbpl1a, Osbpl2, Osbpl3, Osbpl5, Osbpl6, Osbpl7, Osbpl8, Osbpl9, Oscar, Oscp1,
Oser1, Osgep, Osgepl1, Osgin1, Osgin2, Osm, Osmr, Osr1, Ost4, Ostc, Ostf1, Ostm1, Otog, Otop2, Otos, Otub1, Otub2, Otud1, Otud3, Otud4, Otud5, Otud6a, Otud6b, Otud7b, Otulin,
Otulinl, Ovca2, Ovol1, Ovol3, Oxa1l, Oxct1, Oxct2b, Oxgr1, Oxld1, Oxnad1, Oxr1, Oxsm, Oxsr1, P2rx1, P2rx3, P2rx4, P2rx7, P2ry1, P2ry10, P2ry10b, P2ry14, P2ry2, P2ry6, P3h1, P3h3,
P3h4, P3r3urf, P4ha1, P4ha2, P4ha3, P4hb, P4htm, Pa2g4, Pabir1, Pabir2, Pabpc1, Pabpc1l, Pabpc4, Pabpc4l, Pabpc6, Pabpn1, Pacc1, Pacrg, Pacrgl, Pacs1, Pacs2, Pacsin1, Pacsin2, Pacsin3, Padi2,
Padi3, Padi4, Padi6, Paf1, Pafah1b1, Pafah1b2, Pafah1b3, Pafah2, Pag1, Pagr1a, Pagr1b, Paics, Paip1, Paip2, Paip2b, Pak1, Pak1ip1, Pak2, Pak3, Pak4, Pak6, Pakap, Palb2, Palld, Palm,
Palm3, Palmd, Pals1, Pals2, Pam, Pam16, Pan2, Pan3, Pank1, Pank2, Pank3, Pank4, Panx1, Paox, Papln, Papola, Papolb, Papolg, Pappa2, Papss1, Papss2, Paqr3, Paqr4, Paqr5, Paqr6,
Paqr7, Paqr8, Pard3, Pard6a, Pard6b, Pard6g, Parg, Park7, Parl, Parm1, Parn, Parp10, Parp11, Parp12, Parp14, Parp2, Parp3, Parp4, Parp6, Parp8, Parp9, Parpbp, Pars2, Parva, Parvb,
Parvg, Pasd1, Pask, Pate2, Patj, Patl1, Patz1, Pax2, Pax3, Pax5, Pax6, Pax8, Pax9, Paxbp1, Paxip1, Paxx, Pbdc1, Pbk, Pbld1, Pbld2, Pbp2, Pbrm1, Pbx1, Pbx2, Pbx3,
Pbx4, Pbxip1, Pcbd1, Pcbd2, Pcbp1, Pcbp2, Pcbp3, Pcbp4, Pcca, Pccb, Pcdh1, Pcdh15, Pcdh17, Pcdh19, Pcdh7, Pcdh9, Pcdha4b, Pcdhga11, Pcdhga2, Pcdhga5, Pcdhga7, Pcdhgb1, Pcdhgb4, Pcdhgb5, Pcdhgb6,
Pcdhgb7, Pcdhgc3, Pcdhgc4, Pced1a, Pced1b, Pcf11, Pcgf1, Pcgf2, Pcgf3, Pcgf5, Pcgf6, Pcid2, Pcif1, Pck2, Pclaf, Pcm1, Pcmt1, Pcmtd1, Pcmtd2, Pcna, Pcnp, Pcnt, Pcnx1, Pcnx2, Pcnx3,
Pcnx4, Pcp4, Pcsk1n, Pcsk4, Pcsk7, Pcsk9, Pctp, Pcx, Pcyox1, Pcyox1l, Pcyt1a, Pcyt1b, Pcyt2, Pdap1, Pdcd1, Pdcd10, Pdcd11, Pdcd2, Pdcd2l, Pdcd4, Pdcd5, Pdcd6, Pdcd6ip, Pdcd7, Pdcl,
Pdcl2, Pdcl3, Pde10a, Pde11a, Pde12, Pde1b, Pde3b, Pde4a, Pde4b, Pde4c, Pde4d, Pde4dip, Pde5a, Pde6a, Pde6d, Pde7a, Pde7b, Pde8a, Pde9a, Pdf, Pdgfa, Pdgfb, Pdgfc, Pdgfd, Pdgfra,
Pdgfrb, Pdgfrl, Pdha1, Pdhb, Pdhx, Pdia2, Pdia3, Pdia4, Pdia5, Pdia6, Pdik1l, Pdk1, Pdk2, Pdk3, Pdk4, Pdlim1, Pdlim2, Pdlim4, Pdlim5, Pdlim7, Pdp1, Pdp2, Pdpk1, Pdpn, Pdpr,
Pdrg1, Pds5a, Pds5b, Pdss1, Pdss2, Pdx1, Pdxdc1, Pdxk, Pdxp, Pdzd11, Pdzd2, Pdzd4, Pdzd7, Pdzd8, Pdzd9, Pdzk1, Pdzk1ip1, Pdzrn3, Pea15a, Peak1, Pear1, Pebp1, Pecam1, Pecr, Peds1,
Pef1, Peg10, Peli1, Peli2, Peli3, Pelo, Pelp1, Pemt, Penk, Pepd, Pepf, Per1, Per2, Per3, Perp, Pes1, Pet100, Pet117, Pex1, Pex10, Pex11a, Pex11b, Pex11g, Pex12, Pex13,
Pex14, Pex16, Pex19, Pex26, Pex3, Pex5, Pex5l, Pex6, Pex7, Pf4, Pfas, Pfdn1, Pfdn2, Pfdn4, Pfdn5, Pfdn6, Pfkfb1, Pfkfb2, Pfkfb3, Pfkfb4, Pfkl, Pfkm, Pfkp, Pfn1, Pfn2,
Pfn3, Pfn4, Pgam1, Pgam5, Pgap1, Pgap2, Pgap3, Pgap4, Pgap6, Pgbd1, Pgbd5, Pgd, Pgf, Pgghg, Pggt1b, Pgk1, Pgls, Pglyrp1, Pglyrp2, Pglyrp4, Pgm1, Pgm2, Pgm2l1, Pgm3, Pgp,
Pgpep1, Pgpep1l, Pgr15l, Pgrmc1, Pgrmc2, Pgs1, Phactr1, Phactr2, Phactr3, Phactr4, Phax, Phb1, Phb2, Phc2, Phc3, Pheta1, Pheta2, Phf1, Phf10, Phf11b, Phf12, Phf13, Phf14, Phf19, Phf2,
Phf20, Phf20l1, Phf21a, Phf21b, Phf23, Phf24, Phf3, Phf5a, Phf6, Phf7, Phf8, Phgdh, Phip, Phka1, Phka2, Phkb, Phkg2, Phlda1, Phlda3, Phldb1, Phldb2, Phldb3, Phlpp1, Phlpp2, Phospho1,
Phospho2, Phpt1, Phrf1, Phtf1, Phtf2, Phxr2, Phyh, Phyhip, Phyhipl, Phykpl, Pi4k2a, Pi4k2b, Pi4ka, Pi4kb, Pianp, Pias1, Pias2, Pias3, Pias4, Picalm, Pick1, Pid1, Pidd1, Pierce2, Piezo1,
Piezo2, Pif1, Piga, Pigb, Pigc, Pigf, Pigg, Pigh, Pigk, Pigl, Pigm, Pign, Pigo, Pigp, Pigq, Pigs, Pigt, Pigu, Pigv, Pigw, Pigx, Pigyl, Pigz, Pih1d1, Pih1d2,
Pik3ap1, Pik3c2a, Pik3c2b, Pik3c3, Pik3ca, Pik3cb, Pik3cd, Pik3cg, Pik3ip1, Pik3r1, Pik3r2, Pik3r3, Pik3r4, Pik3r5, Pik3r6, Pikfyve, Pim2, Pim3, Pimreg, Pin1, Pin4, Pink1, Pinlyp, Pinx1, Pip4k2a,
Pip4k2b, Pip4k2c, Pip4p1, Pip4p2, Pip5k1a, Pip5k1b, Pip5k1c, Pip5kl1, Pipox, Pir, Pisd, Pithd1, Pitpna, Pitpnb, Pitpnc1, Pitpnm1, Pitpnm2, Pitpnm3, Pitrm1, Pitx2, Pitx3, Piwil1, Piwil2, Piwil4, Pja1,
Pja2, Pjvk, Pkd1, Pkd1l1, Pkd1l2, Pkd1l3, Pkd2l2, Pkdcc, Pkdrej, Pkib, Pkig, Pklr, Pkm, Pkmyt1, Pkn1, Pkn2, Pkn3, Pknox1, Pknox2, Pkp2, Pkp3, Pkp4, Pla2g12a, Pla2g12b, Pla2g15,
Pla2g1b, Pla2g2a, Pla2g2c, Pla2g2d, Pla2g2e, Pla2g4a, Pla2g4e, Pla2g4f, Pla2g5, Pla2g6, Pla2g7, Pla2r1, Plaa, Plaat3, Plac8, Plag1, Plagl1, Plagl2, Plat, Plau, Plaur, Plb1, Plbd2, Plcb2, Plcb3,
Plcb4, Plcd1, Plcd3, Plce1, Plcg1, Plcg2, Plch1, Plch2, Plcl1, Plcl2, Plcxd1, Plcxd2, Plcxd3, Pld1, Pld2, Pld3, Pld4, Plec, Plek2, Plekha1, Plekha2, Plekha3, Plekha4, Plekha5, Plekha6,
Plekha7, Plekha8, Plekhb1, Plekhb2, Plekhf1, Plekhf2, Plekhg1, Plekhg2, Plekhg3, Plekhg4, Plekhg5, Plekhh1, Plekhh3, Plekhj1, Plekhm1, Plekhm2, Plekhm3, Plekho1, Plekho2, Plgrkt, Plin1, Plin2, Plin3, Plk1, Plk2,
Plk3, Plk4, Plk5, Plod1, Plod2, Plod3, Plp1, Plp2, Plpbp, Plpp1, Plpp2, Plpp3, Plpp4, Plpp5, Plpp6, Plppr2, Plppr5, Plrg1, Pls1, Pls3, Plscr1, Plscr2, Plscr3, Plscr4, Pltp,
Plxdc1, Plxdc2, Plxna1, Plxna2, Plxna3, Plxnb1, Plxnb2, Plxnb3, Plxnc1, Plxnd1, Pm20d1, Pm20d2, Pmaip1, Pmel, Pmepa1, Pmf1, Pml, Pmm1, Pmm2, Pmp2, Pmp22, Pmpca, Pmpcb, Pms1, Pms2,
Pmvk, Pnck, Pnisr, Pnkd, Pnkp, Pnldc1, Pnliprp2, Pnma1, Pnma8b, Pnn, Pno1, Pnoc, Pnp, Pnp2, Pnpla2, Pnpla3, Pnpla6, Pnpla7, Pnpla8, Pnpo, Pnpt1, Pnrc1, Pnrc2, Poc1a, Poc1b,
Poc5, Podn, Podnl1, Podxl, Podxl2, Pofut1, Pofut2, Pofut4, Pogk, Poglut1, Poglut2, Pogz, Pola1, Pola2, Polb, Pold1, Pold2, Pold3, Pold4, Poldip2, Poldip3, Pole, Pole2, Pole3, Pole4,
Polg, Polg2, Polh, Poli, Polk, Poll, Polm, Poln, Polq, Polr1a, Polr1b, Polr1c, Polr1d, Polr1e, Polr1f, Polr1g, Polr1h, Polr1has, Polr2a, Polr2b, Polr2c, Polr2d, Polr2e, Polr2f, Polr2g,
Polr2h, Polr2i, Polr2j, Polr2k, Polr2l, Polr2m, Polr3a, Polr3b, Polr3c, Polr3d, Polr3e, Polr3f, Polr3g, Polr3gl, Polr3h, Polr3k, Polrmt, Pom121, Pom121l12, Pom121l2, Pomgnt1, Pomgnt2, Pomk, Pomp, Pomt1,
Pomt2, Pon2, Pon3, Pop1, Pop4, Pop5, Pop7, Por, Porcn, Postn, Pot1a, Pot1b, Pou2af1, Pou2af3, Pou2f1, Pou2f2, Pou4f1, Pou5f1, Pou6f1, Pou6f2, Ppa1, Ppa2, Ppan, Ppara, Ppard,
Ppargc1b, Ppat, Ppcdc, Ppcs, Ppdpf, Ppef2, Ppfia1, Ppfia3, Ppfia4, Ppfibp1, Ppfibp2, Pphln1, Ppia, Ppib, Ppic, Ppid, Ppie, Ppif, Ppig, Ppih, Ppil1, Ppil2, Ppil3, Ppil4, Ppil6,
Ppip5k1, Ppip5k2, Ppm1a, Ppm1b, Ppm1d, Ppm1e, Ppm1f, Ppm1g, Ppm1h, Ppm1j, Ppm1k, Ppm1l, Ppm1m, Ppme1, Ppox, Ppp1ca, Ppp1cb, Ppp1cc, Ppp1r10, Ppp1r11, Ppp1r12a, Ppp1r12b, Ppp1r12c, Ppp1r13b, Ppp1r13l,
Ppp1r14a, Ppp1r14b, Ppp1r14bl, Ppp1r15a, Ppp1r15b, Ppp1r16a, Ppp1r16b, Ppp1r18, Ppp1r1b, Ppp1r2, Ppp1r21, Ppp1r26, Ppp1r35, Ppp1r36dn, Ppp1r37, Ppp1r3b, Ppp1r3c, Ppp1r3d, Ppp1r3e, Ppp1r3f, Ppp1r7, Ppp1r8, Ppp1r9a, Ppp1r9b, Ppp2ca,
Ppp2cb, Ppp2r1a, Ppp2r1b, Ppp2r2a, Ppp2r2d, Ppp2r3a, Ppp2r3c, Ppp2r3d, Ppp2r5a, Ppp2r5b, Ppp2r5d, Ppp2r5e, Ppp3ca, Ppp3cb, Ppp3cc, Ppp3r1, Ppp4c, Ppp4r1, Ppp4r2, Ppp4r3a, Ppp4r3b, Ppp4r4, Ppp5c, Ppp6c, Ppp6r1,
Ppp6r3, Pprc1, Ppt1, Ppt2, Pptc7, Ppwd1, Pqbp1, Pradc1, Praf2, Prag1, Pram1, Pramel12, Pramex1, Prc1, Prcc, Prcd, Prcp, Prdm1, Prdm10, Prdm11, Prdm13, Prdm15, Prdm16, Prdm2, Prdm4,
Prdm5, Prdm9, Prdx1, Prdx2, Prdx3, Prdx4, Prdx5, Prdx6, Preb, Prelid1, Prelid2, Prelid3a, Prelid3b, Prep, Prepl, Prex1, Prex2, Prf1, Prickle1, Prickle2, Prickle3, Prickle4, Prim1, Prim2, Primpol,
Prkaa1, Prkaa2, Prkab1, Prkab2, Prkaca, Prkacb, Prkag1, Prkag2, Prkag3, Prkar1a, Prkar1b, Prkar2a, Prkar2b, Prkca, Prkcb, Prkcd, Prkce, Prkch, Prkci, Prkcq, Prkcsh, Prkcz, Prkd2, Prkd3, Prkdc,
Prkg2, Prkn, Prkra, Prkrip1, Prkx, Prlr, Prm3, Prmt2, Prmt3, Prmt5, Prmt6, Prmt7, Prmt9, Prn, Prnd, Prnp, Prob1, Proca1, Procr, Prodh, Prodh2, Prok1, Prokr1, Prop1, Prorp,
Prorsd1, Pros1, Proser1, Proser2, Proser3, Prox2, Prpf18, Prpf19, Prpf3, Prpf31, Prpf38a, Prpf38b, Prpf39, Prpf4, Prpf40a, Prpf40b, Prpf4b, Prpf6, Prpf8, Prps1, Prps1l3, Prps2, Prpsap1, Prpsap2, Prr11,
Prr12, Prr13, Prr14, Prr14l, Prr15l, Prr29, Prr3, Prr33, Prr5l, Prr7, Prrc1, Prrc2a, Prrc2b, Prrc2c, Prrg1, Prrg2, Prrg4, Prrt1, Prrt1b, Prrt2, Prrx1, Prrx2, Prss16, Prss32, Prss35,
Prss36, Prss39, Prss40, Prss41, Prss43, Prss46, Prss48, Prss50, Prss51, Prss53, Prss54, Prss55, Prss57, Prtg, Prtn3, Prune1, Prune2, Prx, Prxl2a, Prxl2b, Prxl2c, Psap, Psat1, Psd, Psd2,
Psd3, Psd4, Psen1, Psen2, Psenen, Psg16, Psg17, Psg20, Psip1, Pskh1, Psma1, Psma2, Psma3, Psma4, Psma5, Psma6, Psma7, Psmb1, Psmb2, Psmb3, Psmb4, Psmb5, Psmb6, Psmb7, Psmb8,
Psmb9, Psmc1, Psmc2, Psmc3, Psmc3ip, Psmc4, Psmc5, Psmc6, Psmd1, Psmd10, Psmd11, Psmd12, Psmd13, Psmd14, Psmd2, Psmd3, Psmd4, Psmd5, Psmd6, Psmd7, Psmd8, Psmd9, Psme1, Psme2, Psme3,
Psme3ip1, Psme4, Psmf1, Psmg1, Psmg2, Psmg3, Pspc1, Psph, Psrc1, Pstk, Pstpip1, Pstpip2, Ptafr, Ptbp1, Ptbp2, Ptbp3, Ptcd1, Ptcd2, Ptcd3, Ptch1, Ptch2, Ptchd1, Ptchd3, Ptcra, Ptdss1,
Ptdss2, Pten, Pter, Ptgdr, Ptger1, Ptger3, Ptger4, Ptges, Ptges2, Ptges3, Ptges3l, Ptgfrn, Ptgir, Ptgr1, Ptgr2, Ptgr3, Ptgs2, Pth, Pth1r, Pth2r, Pthlh, Ptk2, Ptk2b, Ptk7, Ptma,
Ptms, Ptov1, Ptp4a1, Ptp4a2, Ptp4a3, Ptpa, Ptpdc1, Ptpn1, Ptpn11, Ptpn12, Ptpn13, Ptpn14, Ptpn18, Ptpn2, Ptpn20, Ptpn21, Ptpn22, Ptpn23, Ptpn3, Ptpn4, Ptpn5, Ptpn6, Ptpn7, Ptpn9, Ptpra,
Ptprc, Ptprcap, Ptprd, Ptpre, Ptprf, Ptprg, Ptprj, Ptprk, Ptprm, Ptprn2, Ptprr, Ptprs, Ptprt, Ptpru, Ptprz1, Ptrh1, Ptrh2, Ptrhd1, Pts, Pttg1, Pttg1ip, Ptx3, Ptx4, Pudp, Puf60,
Pum1, Pum2, Pum3, Pura, Purb, Purg, Pus1, Pus10, Pus3, Pus7, Pus7l, Pusl1, Pvr, Pwp1, Pwp2, Pwwp2a, Pwwp2b, Pwwp3a, Pwwp3b, Pxdc1, Pxdn, Pxk, Pxmp2, Pxmp4, Pxn,
Pxylp1, Pycard, Pycr1, Pycr2, Pycr3, Pygb, Pygl, Pygm, Pygo2, Pym1, Pyroxd1, Pyurf, Pyy, Qars1, Qdpr, Qki, Qng1, Qpctl, Qrfp, Qrich1, Qrsl1, Qser1, Qsox1, Qsox2, Qtgal,
Qtman, Qtrt1, Qtrt2, R3hcc1, R3hcc1l, R3hdm1, R3hdm2, R3hdm4, Rab10, Rab11a, Rab11b, Rab11fip1, Rab11fip2, Rab11fip3, Rab11fip4, Rab11fip5, Rab12, Rab13, Rab14, Rab15, Rab18, Rab19, Rab1a, Rab1b, Rab21,
Rab22a, Rab23, Rab24, Rab25, Rab26, Rab27a, Rab28, Rab29, Rab2a, Rab2b, Rab30, Rab31, Rab32, Rab33a, Rab33b, Rab34, Rab35, Rab36, Rab37, Rab39a, Rab3a, Rab3d, Rab3gap1, Rab3gap2, Rab3il1,
Rab3ip, Rab40b, Rab40c, Rab42, Rab43, Rab44, Rab4a, Rab4b, Rab5a, Rab5b, Rab5c, Rab5if, Rab6a, Rab6b, Rab7, Rab7b, Rab8a, Rab8b, Rab9, Rabac1, Rabep1, Rabep2, Rabepk, Rabgap1, Rabgap1l,
Rabgef1, Rabggta, Rabggtb, Rabif, Rabl2, Rabl3, Rabl6, Rac1, Rac2, Rac3, Racgap1, Rack1, Rad1, Rad17, Rad18, Rad21, Rad23a, Rad23b, Rad50, Rad51, Rad51ap1, Rad51ap2, Rad51b, Rad51c, Rad51d,
Rad52, Rad54b, Rad54l, Rad54l2, Rad9a, Rad9b, Radil, Radx, Rae1, Raf1, Rag1, Rag2, Rai1, Rai14, Rala, Ralb, Ralbp1, Ralgapa1, Ralgapa2, Ralgapb, Ralgds, Ralgps1, Ralgps2, Raly, Ramac,
Ramacl, Ramp1, Ramp2, Ran, Ranbp1, Ranbp10, Ranbp17, Ranbp2, Ranbp3, Ranbp3l, Ranbp6, Ranbp9, Rangap1, Rangrf, Rap1a, Rap1b, Rap1gap, Rap1gds1, Rap2a, Rap2c, Rapgef1, Rapgef2, Rapgef3, Rapgef4, Rapgef6,
Rapgefl1, Raph1, Rapsn, Rara, Rarb, Rarg, Rarres2, Rars1, Rars2, Rasa1, Rasa2, Rasa3, Rasa4, Rasal1, Rasal2, Rasal3, Rasd1, Rasd2, Rasef, Rasgef1a, Rasgef1b, Rasgef1c, Rasgrf2, Rasgrp1, Rasgrp2,
Rasgrp3, Rasgrp4, Rasl10a, Rasl11a, Rasl11b, Rasl12, Rasl2-9, Rassf1, Rassf2, Rassf3, Rassf4, Rassf5, Rassf6, Rassf7, Rassf8, Raver1, Raver2, Rb1, Rb1cc1, Rbak, Rbbp4, Rbbp5, Rbbp6, Rbbp7, Rbbp8,
Rbbp8nl, Rbbp9, Rbck1, Rbfa, Rbfox2, Rbfox3, Rbis, Rbks, Rbl1, Rbl2, Rbm10, Rbm11, Rbm12, Rbm12b1, Rbm12b2, Rbm14, Rbm15, Rbm15b, Rbm17, Rbm18, Rbm19, Rbm20, Rbm22, Rbm25, Rbm26,
Rbm27, Rbm28, Rbm33, Rbm34, Rbm38, Rbm39, Rbm4, Rbm42, Rbm43, Rbm44, Rbm45, Rbm46, Rbm47, Rbm48, Rbm4b, Rbm5, Rbm6, Rbm7, Rbm8a, Rbms1, Rbms2, Rbms3, Rbmx, Rbmx2, Rbmxl1,
Rbmxl2, Rbp2, Rbp3, Rbp7, Rbpj, Rbpjl, Rbpms, Rbpms2, Rbsn, Rbx1, Rc3h1, Rc3h2, Rcan1, Rcan2, Rcan3, Rcbtb1, Rcbtb2, Rcc1, Rcc1l, Rcc2, Rccd1, Rce1, Rchy1, Rcl1, Rcn1,
Rcn2, Rcn3, Rcor1, Rcor2, Rcor3, Rcsd1, Rdh10, Rdh11, Rdh12, Rdh13, Rdh14, Rdh5, Rdm1, Rdx, Rec114, Rec8, Reck, Recql, Recql4, Recql5, Reep2, Reep3, Reep4, Reep5, Reep6,
Rela, Relb, Relch, Rell1, Rell2, Reln, Relt, Rem1, Rem2, Ren1, Renbp, Rep15, Repin1, Reps1, Reps2, Rer1, Rere, Rerg, Resf1, Rest, Retreg1, Retreg2, Retreg3, Retsat, Rev1,
Rev3l, Rex1bd, Rexo1, Rexo2, Rexo4, Rexo5, Rfc1, Rfc2, Rfc3, Rfc4, Rfc5, Rfesd, Rffl, Rfk, Rflnb, Rfng, Rft1, Rftn1, Rfwd3, Rfx1, Rfx2, Rfx3, Rfx5, Rfx7, Rfx8,
Rfxank, Rfxap, Rgcc, Rgl1, Rgl2, Rgmb, Rgp1, Rgr, Rgs1, Rgs10, Rgs11, Rgs12, Rgs14, Rgs16, Rgs17, Rgs18, Rgs19, Rgs2, Rgs22, Rgs3, Rgs5, Rgs8, Rgs9, Rgs9bp, Rgsl1,
Rhbdd1, Rhbdd2, Rhbdd3, Rhbdf1, Rhbdf2, Rhbdl2, Rhbdl3, Rhcg, Rhd, Rheb, Rhebl1, Rhno1, Rhoa, Rhob, Rhobtb1, Rhobtb2, Rhobtb3, Rhoc, Rhof, Rhog, Rhoh, Rhoj, Rhoq, Rhot1, Rhot2,
Rhou, Rhov, Rhox13, Rhox2f, Rhpn2, Ribc1, Ric1, Ric3, Ric8a, Ric8b, Rictor, Rida, Rif1, Rigi, Rilp, Rilpl1, Rilpl2, Rimbp2, Rimkla, Rimklb, Rims3, Rin2, Rin3, Ring1, Rinl,
Rint1, Riok2, Riok3, Riox1, Riox2, Ripk1, Ripk2, Ripk3, Ripk4, Ripor1, Ripor2, Ripor3, Ripply2, Rit1, Rita1, Rlf, Rlim, Rln1, Rln3, Rmc1, Rmdn1, Rmdn3, Rmi1, Rmi2, Rmnd1,
Rmnd5a, Rmnd5b, Rmp64, Rnase10, Rnase12, Rnase4, Rnaseh1, Rnaseh2a, Rnaseh2b, Rnaseh2c, Rnasek, Rnasel, Rnaset2a, Rnaset2b, Rnd1, Rnd2, Rnd3, Rnf10, Rnf103, Rnf11, Rnf111, Rnf113a1, Rnf113a2, Rnf114, Rnf115,
Rnf121, Rnf122, Rnf123, Rnf126, Rnf128, Rnf13, Rnf130, Rnf135, Rnf138, Rnf139, Rnf14, Rnf141, Rnf144a, Rnf144b, Rnf145, Rnf146, Rnf149, Rnf150, Rnf152, Rnf157, Rnf166, Rnf167, Rnf168, Rnf169, Rnf17,
Rnf170, Rnf181, Rnf182, Rnf183, Rnf185, Rnf187, Rnf19a, Rnf19b, Rnf2, Rnf20, Rnf207, Rnf208, Rnf212, Rnf213, Rnf214, Rnf215, Rnf216, Rnf220, Rnf222, Rnf227, Rnf24, Rnf25, Rnf26, Rnf26rt, Rnf31,
Rnf32, Rnf34, Rnf38, Rnf39, Rnf4, Rnf40, Rnf41, Rnf43, Rnf44, Rnf5, Rnf6, Rnf7, Rnf7l, Rnf8, Rnft1, Rnft2, Rngtt, Rnh1, Rnls, Rnmt, Rnpc3, Rnpep, Rnpepl1, Rnps1, Ro60,
Robo1, Robo3, Robo4, Rock1, Rock2, Rogdi, Rom1, Romo1, Ropn1l, Ror2, Rora, Rorb, Rorc, Rp2, RP23-233O1.1, Rp9, Rpa1, Rpa3, Rpain, Rpap1, Rpap2, Rpap3, Rpe, Rpf1, Rpf2,
Rpgr, Rpgrip1, Rpgrip1l, Rph3al, Rpia, Rpl10, Rpl10a, Rpl11, Rpl12, Rpl13, Rpl13a, Rpl14, Rpl15, Rpl17, Rpl18, Rpl18a, Rpl19, Rpl21, Rpl22, Rpl22l1, Rpl23, Rpl23a, Rpl24, Rpl26, Rpl27,
Rpl27a, Rpl28, Rpl29, Rpl3, Rpl30, Rpl31, Rpl32, Rpl34, Rpl35, Rpl35a, Rpl36, Rpl36a, Rpl37, Rpl37a, Rpl38, Rpl39, Rpl39l, Rpl4, Rpl41, Rpl5, Rpl6, Rpl7, Rpl7a, Rpl7l1, Rpl8,
Rpl9, Rpl9-ps6, Rplp0, Rplp1, Rplp2, Rpn1, Rpn2, Rpp14, Rpp21, Rpp25l, Rpp30, Rpp38, Rpp40, Rprd1a, Rprd1b, Rprd2, Rps10, Rps11, Rps12, Rps13, Rps14, Rps15, Rps15a, Rps16, Rps17,
Rps18, Rps19, Rps19bp1, Rps2, Rps20, Rps21, Rps23, Rps23rg1, Rps24, Rps25, Rps26, Rps27, Rps27a, Rps27l, Rps28, Rps29, Rps3, Rps3a1, Rps4x, Rps5, Rps6, Rps6ka1, Rps6ka2, Rps6ka3, Rps6ka4,
Rps6ka5, Rps6kb1, Rps6kb2, Rps6kc1, Rps6kl1, Rps7, Rps8, Rps9, Rpsa, Rptor, Rpusd1, Rpusd2, Rpusd3, Rpusd4, Rrad, Rraga, Rragb, Rragc, Rragd, Rras, Rras2, Rrbp1, Rreb1, Rrh, Rrm1,
Rrm2, Rrm2b, Rrn3, Rrp1, Rrp12, Rrp15, Rrp1b, Rrp36, Rrp7a, Rrp8, Rrp9, Rrs1, Rs1, Rsad1, Rsad2, Rsbn1, Rsbn1l, Rsf1, Rskr, Rsl1, Rsl1d1, Rsl24d1, Rslcan18, Rsph1, Rsph10b,
Rsph14, Rsph3a, Rsph3b, Rsph9, Rspo4, Rspry1, Rsrc1, Rsrc2, Rsrp1, Rsu1, Rtbdn, Rtca, Rtcb, Rtel1, Rtf1, Rtf2, Rtkn, Rtkn2, Rtl4, Rtl5, Rtl6, Rtl8b, Rtl8c, Rtn1, Rtn2,
Rtn3, Rtn4, Rtn4ip1, Rtn4r, Rtn4rl1, Rtp1, Rtp4, Rtraf, Rttn, Rubcn, Rubcnl, Rufy1, Rufy2, Rufy3, Rufy4, Rundc1, Rundc3a, Rundc3b, Runx1t1, Runx2, Runx3, Rusc1, Rusc2, Rusf1, Ruvbl1,
Ruvbl2, Rwdd1, Rwdd2a, Rwdd2b, Rwdd3, Rwdd4a, Rxfp1, Rxfp2, Rxra, Rxrb, Rxrg, Rxylt1, Rybp, Ryr1, S100a1, S100a10, S100a11, S100a13, S100a2, S100a3, S100a4, S100a5, S100a6, S100b, S100pbp,
S100z, S1pr1, S1pr2, S1pr5, Saal1, Sac3d1, Sack1a, Sack1d, Sack1f, Sack1g, Sack1h, Sacm1l, Sacs, Sae1, Safb, Safb2, Sag, Sall2, Sall4, Samd1, Samd10, Samd11, Samd12, Samd13, Samd14,
Samd15, Samd4, Samd7, Samd8, Samd9l, Samhd1, Samm50, Samsn1, Samtor, Sanbr, Sap25, Sap30, Sap30bp, Sap30l, Sapcd1, Sapcd2, Sar1a, Sar1b, Saraf, Sardh, Sarm1, Sarnp, Sars1, Sars2, Sart1,
Sart3, Sash1, Sash3, Sass6, Sat1, Satb1, Satb2, Sav1, Saxo2, Saxo6, Saysd1, Sbds, Sbf1, Sbf2, Sbk1, Sbk2, Sbno1, Sbno2, Sbspon, Sc5d, Scaf1, Scaf11, Scaf4, Scaf8, Scai,
Scamp1, Scamp2, Scamp3, Scamp4, Scamp5, Scand1, Scap, Scara5, Scarb1, Scarb2, Scarf1, Scarf2, Scart2, Sccpdh, Scd1, Scd2, Scd3, Scel, Scfd1, Scfd2, Scg3, Scg5, Scgb1c1, Scgb3a1, Scgn,
Schip1, Scimp, Scin, Sclt1, Scly, Scmh1, Scml2, Scml4, Scn1a, Scn1b, Scn2a, Scn2b, Scn3a, Scn3b, Scn4a, Scn4b, Scn5a, Scn7a, Scn8a, Scn9a, Scnm1, Scnn1a, Scnn1g, Sco1, Sco2,
Scoc, Scp2, Scpep1, Scrib, Scrn2, Scrn3, Scrt1, Scube1, Scube3, Scyl1, Scyl2, Scyl3, Sdad1, Sdc1, Sdc3, Sdc4, Sdcbp, Sdcbp2, Sdccag8, Sde2, Sdf2, Sdf2l1, Sdf4, Sdha, Sdhaf2,
Sdhaf3, Sdhaf4, Sdhb, Sdhc, Sdhd, Sdk1, Sdk2, Sdr39u1, Sdr42e1, Sds, Sdsl, Sec11a, Sec11c, Sec13, Sec14l1, Sec14l2, Sec14l4, Sec16a, Sec16b, Sec22a, Sec22b, Sec22c, Sec23a, Sec23b, Sec23ip,
Sec24a, Sec24b, Sec24c, Sec24d, Sec31a, Sec31b, Sec61a1, Sec61a2, Sec61b, Sec61g, Sec62, Sec63, Secisbp2, Secisbp2l, Sectm1b, Seh1l, Sel1l, Sel1l2, Selenbp1, Selenbp2, Selenof, Selenoh, Selenoi, Selenok, Selenom,
Selenon, Selenoo, Selenop, Selenos, Selenot, Selenow, Sell, Selp, Selplg, Sem1, Sema3b, Sema3c, Sema3d, Sema3f, Sema3g, Sema4a, Sema4b, Sema4c, Sema4d, Sema4f, Sema4g, Sema5b, Sema6b, Sema6c, Sema6d,
Sema7a, Senp1, Senp2, Senp3, Senp5, Senp6, Senp7, Senp8, Sephs1, Sephs2, Sepsecs, Septin1, Septin10, Septin11, Septin14, Septin2, Septin4, Septin5, Septin6, Septin7, Septin8, Septin9, Serac1, Serbp1, Serf1,
Serf2, Sergef, Serhl, Serinc1, Serinc3, Serinc4, Serinc5, Serp1, Serp2, Serpina11, Serpina1f, Serpina5, Serpinb1a, Serpinb5, Serpinb6a, Serpinb6b, Serpinb8, Serpinb9, Serpinb9c, Serpine1, Serpine2, Serpine3, Serpinf1, Serpini1, Sertad1,
Sertad2, Sertad3, Sertad4, Sesn1, Sesn2, Sesn3, Sestd1, Set, Setbp1, Setd1a, Setd1b, Setd2, Setd3, Setd5, Setd6, Setd7, Setdb2, Setmar, Setx, Sez6, Sez6l, Sez6l2, Sf1, Sf3a1, Sf3a2,
Sf3a3, Sf3b1, Sf3b2, Sf3b3, Sf3b4, Sf3b6, Sfi1, Sfmbt1, Sfmbt2, Sfn, Sfpq, Sfr1, Sfrp4, Sfswap, Sft2d1, Sft2d2, Sfta2, Sftpb, Sftpc, Sfxn1, Sfxn2, Sfxn3, Sfxn4, Sfxn5, Sgca,
Sgcb, Sgcd, Sgce, Sgcg, Sgf29, Sgip1, Sgk1, Sgk2, Sgk3, Sgms1, Sgo1, Sgo2, Sgpl1, Sgpp1, Sgsh, Sgsm1, Sgsm2, Sgsm3, Sgta, Sgtb, Sh2b1, Sh2b2, Sh2b3, Sh2d1a, Sh2d2a
